Organism: Mus musculus
Source: miEAA, Cellular miRNAome Highly expressed mature

microRNAs (14):
mmu-miR-21a-5p, mmu-miR-184-3p, mmu-miR-27a-3p, mmu-let-7f-5p, mmu-miR-22-3p, mmu-miR-16-5p, mmu-miR-148a-3p, mmu-miR-191-5p, mmu-miR-181a-5p, mmu-miR-142a-5p, mmu-miR-92a-3p, mmu-miR-26a-5p, mmu-let-7c-5p, mmu-miR-141-3p

microRNA set: Highly expressed in Conjunctival epithelial cell
